Organism: Homo sapiens
Source: Harmonizome dataset GeneRIF Biological Term Annotations
Set type: biological term
Association: gene-biological term associations from literature-supported statements describing functions of genes
Measurement: association by literature curation

Genes (16):
- ANOS1 (anosmin 1)
- CHD7 (chromodomain helicase DNA binding protein 7)
- FEZF1 (FEZ family zinc finger 1)
- FGF8 (fibroblast growth factor 8)
- FGFR1 (fibroblast growth factor receptor 1)
- NDN (necdin, MAGE family member)
- NSMF (NMDA receptor synaptonuclear signaling and neuronal migration factor)
- PALM2AKAP2 (PALM2 and AKAP2 fusion)
- PRKAR2A (protein kinase cAMP-dependent type II regulatory subunit alpha)
- PROK2 (prokineticin 2)
- PROKR2 (prokineticin receptor 2)
- SEMA3A (semaphorin 3A)
- SEMA7A (semaphorin 7A (JohnMiltonHagen blood group))
- SOX10 (SRY-box transcription factor 10)
- TUBB3 (tubulin beta 3 class III)
- WDR11 (WD repeat domain 11)

Set: kallmann
